Organism: Danio rerio
Source: singleCellBase
Tissue: Brain

Markers, PMID 33068532 (2):
matn4 col9a2

Cell type: Cartilage, Brain
Papers: Emergence of Neuronal Diversity during Vertebrate Brain Development
